# MARCH8

Organism: Homo sapiens
Source: miEAA, NPInter mature

microRNAs (23):
hsa-miR-1197 hsa-miR-1271-5p hsa-miR-1289 hsa-miR-182-3p hsa-miR-30a-3p hsa-miR-30b-3p hsa-miR-30c-1-3p hsa-miR-30d-3p hsa-miR-30e-3p hsa-miR-3198 hsa-miR-340-3p hsa-miR-34a-3p hsa-miR-34b-3p hsa-miR-34c-3p hsa-miR-4309 hsa-miR-449a hsa-miR-449b-3p hsa-miR-449c-3p hsa-miR-490-3p hsa-miR-545-3p hsa-miR-548m hsa-miR-549a-3p hsa-miR-96-3p
